BCL-2 complex
Homo sapiens, Gene Ontology annotations

A homodimeric protein complex consisting of BCL-2, a member of the Bcl-2 family of anti- and proapoptotic regulators.

Identifier: GO:0097148
Parent terms: is a Bcl-2 family protein complex
Aspect: cellular component
Evidence codes: IPI physical interaction

Genes annotated directly (1):
- BCL2 (BCL2 apoptosis regulator): part of, IPI PMID:9463381
